GO term: NAD+ kinase activity
Species: Rattus norvegicus
Database: Gene Ontology annotations
Description: Catalysis of the reaction: ATP + NAD+ = ADP + H+ + NADP+.
Identifier: GO:0003951
Synonyms: NAD kinase activity
Parent terms: is a kinase activity; is a phosphotransferase activity, alcohol group as acceptor
Aspect: molecular function
Evidence codes: IBA biological aspect of ancestor; IEA electronic annotation; ISO sequence orthology; ISS sequence or structural similarity

Genes annotated directly (2):
- Nadk (NAD kinase): enables, IEA; IBA; ISO
- Nadk2 (NAD kinase 2, mitochondrial): enables, IEA; ISS; IBA; ISO
